CDAN1 (codanin 1)
Homo sapiens, TransmiR v3, ChIP-seq

Level 1: binding at a predicted promoter (3):
hsa-mir-3648-2, hsa-mir-12136, hsa-mir-10396a

Level 2: binding at a promoter supported by high-throughput data (1):
hsa-mir-4485
